Organism: Homo sapiens
Source: CellMarker 2.0
Tissue: Undefined
Condition: normal

Marker genes (1):
- SLAMF1 (signaling lymphocytic activation molecule family member 1): reported as CD150; experiment (PMID 25170899)

Cell type: Thymocyte, Undefined
Cell Ontology: CL:0000893
Papers: Cell surface profiling using high-throughput flow cytometry: a platform for biomarker discovery and analysis of cellular heterogeneity. PloS one 2014 (PMID 25170899)
